DGIdb Drug Targets 2026
Organism: Homo sapiens
Source: Harmonizome
Sets of proteins targeted by drugs by data aggregation

TXNRD1, MGMT (FOTEMUSTINE)
P2RY12 (COMPOUND 4 [PMID: 23083103])
RBP3, SFTPA1, IL6 (VITAMIN A PALMITATE)
SMO (TAK-441)
F8 (DAMOCTOCOG ALFA PEGOL)
USP1, HPGD, CYP1A2, CYP3A4 (KHELLIN)
TDP1, HSD17B10 (5-FLUOROINDOLE-2-CARBOXYLIC ACID)
TUBA1A, TUBB4B, TUBB, GMNN, CYP1A2 (MEBENDAZOLE; A carbamate ester that is methyl 1H-benzimidazol-2-ylcarbamate substituted by a benzoyl group at position 5. (Chemical Entities of Biological Interest Ontology, CHEBI_6704))
SCN5A (INDECAINIDE)
TRPM8 (AMTB)
CXCR3 ([125I]CXCL10 (HUMAN))
HNRNPH2, GLA, HP, GBA1, GAA (MIGALASTAT)
CSF1R (COMPOUND 29 [PMID: 31934767])
PTPRC, ITGB2 (RECOMBINANT HUMAN THROMBOPOIETIN)
G6PD (SODIUM NITRATE)
CCKBR, CYP2E1, NOS2, XDH, NOS1 (BENZODIAZEPINE; A group of two-ring heterocyclic compounds consisting of a benzene ring fused to a diazepine ring. (Chemical Entities of Biological Interest Ontology, CHEBI_22720))
NPY1R ([125I][LEU31,PRO34]NPY)
P2RY11, TRPM2 (NAADP)
GGPS1 (DIGERANYL BISPHOSPHONATE)
HRH1 (2-(3-IODOPHENYL)HISTAMINE)
KCNN4 (SKA-121)
CHRNA2, CHRNA3, CHRNA4 ([3H]CYTISINE)
GPR119 (SEA)
HPSE, SERPINC1, F10 (2-O, 3-O DESULFATED HEPARIN)
CALCR (ADRENOMEDULLIN)
TXN (PX-12)
P2RY14 (COMPOUND A [PMID: 40037063])
PPA1 (GUANIDINIUM CATION)
KIF11 (MK-0731)
CDK1, CDK2 (BMS-265246)
